# Osteopoikilosis

Organism: Homo sapiens
Source: Harmonizome dataset DISEASES Text-mining Gene-Disease Association Evidence Scores 2025
Set type: disease
Association: gene-disease associations from automated text-mining of biomedical literature
Measurement: association by text-mining

An osteosclerosis that results_in numerous bone islands located_in skeleton. (Human Disease Ontology, DOID_11991)

Genes (92):
LEMD3, TMEM53, EMD, BANF2, OSTM1, MSRB3, LEMD2, PPM1A, HMGA2, MAP2K1, ELN, CLCN7, TCIRG1, LBR, SYNE2, BANF1, SNX10, PLEKHM1, TGFB1, AMER1, PLPP7, SUN2, SMAD3, SUN1, ANKLE2,
XPOT, TBC1D30, AGPAT2, TOR1AIP2, BSCL2, LLPH, TM7SF2, TMEM135, SYNE4, SYNE1, EXT2, IRAK3, LRP5, SMAD9, TNFSF11, CA2, NRM, SMAD2, TEX22, KRT1, RCE1, EXT1, UHMK1, TMEM38A, SP7,
ZMPSTE24, NUP133, LMNB1, LMNB2, SUN3, TNFRSF11A, KRAS, POPDC2, ZFYVE16, SMAD6, WIF1, TMEM201, MANEAL, PTH, MYORG, RDH10, FERMT3, BMPER, CCDC13, ARHGEF3, SOST, TMEM263, TMPO, SYNE3, SMAD5,
TOR1AIP1, PORCN, LMO7, RUNX2, NUDT14, TMEM209, BTBD6, TMBIM4, NFYB, FOXH1, TMEM121, FBN1, RGPD2, TMEM43, ALPL, ICMT, RSPO4
